Familial Hemophagocytic Lymphocytosis
Homo sapiens, DisGeNET, curated associations

UMLS: C0272199
Class: Disease or Syndrome

Associated genes (5):
- STXBP2 (syntaxin binding protein 2): score 0.50; ORPHANET; 1 papers
- PRF1 (perforin 1): score 0.40; ORPHANET; 1 papers
- STX11 (syntaxin 11): score 0.40; ORPHANET; 1 papers
- UNC13D (unc-13 homolog D): score 0.40; ORPHANET; 1 papers
- HAVCR2 (hepatitis A virus cellular receptor 2): score 0.30; CTD; 1 papers
